Gene set: PMC6442002-mmc5.xlsx-Sheet1-Supplementary Table 5 The Differential Expression Of DDR Related Cytokines In GME And DDR Related Gene DDR1
Species: Homo sapiens
Database: Enrichr library Rummagene kinases
Study: PMC6442002
Set type: gene sets mined from supplementary tables of open-access papers
Resource: https://rummagene.com/

Genes (11):
ATM, ATR, C5, IL6, MDK, RAD50, SAA1, SAA2, TNFSF4, TP53, VEGFA
